Organism: Homo sapiens
Source: Enrichr library Rummagene transcription factors
Set type: gene sets mined from supplementary tables of open-access papers
Resource: https://rummagene.com/

Genes (26):
- RNASE3 (ribonuclease A family member 3)
- RBMS1 (RNA binding motif single stranded interacting protein 1)
- PHTF2 (putative homeodomain transcription factor 2)
- ZKSCAN5 (zinc finger with KRAB and SCAN domains 5)
- TEP1 (telomerase associated protein 1)
- KLHL42 (kelch like family member 42)
- CDK19 (cyclin dependent kinase 19)
- LIN52 (lin-52 DREAM MuvB core complex component)
- B3GLCT (beta 3-glucosyltransferase)
- NFXL1 (nuclear transcription factor, X-box binding like 1)
- STRBP (spermatid perinuclear RNA binding protein)
- ZBTB41 (zinc finger and BTB domain containing 41)
- GPT2 (glutamic--pyruvic transaminase 2)
- DICER1 (dicer 1, ribonuclease III)
- RFX7 (regulatory factor X7)
- TEX12 (testis expressed 12)
- YTHDC1 (YTH N6-methyladenosine RNA binding protein C1)
- H2AX (H2A.X variant histone)
- HSD17B8 (hydroxysteroid 17-beta dehydrogenase 8)
- RPL21 (ribosomal protein L21)
- ERI2 (ERI1 exoribonuclease family member 2)
- FBXO16 (F-box protein 16)
- ZBTB8A (zinc finger and BTB domain containing 8A)
- DNAJB4 (DnaJ heat shock protein family (Hsp40) member B4)
- RNASE2 (ribonuclease A family member 2)
- HYKK (hydroxylysine kinase)

Gene set: PMC10362259-BLOODA ADV-2022-009035-mmc1.pdf-6-TCFL5 TCFL5
Study: PMC10362259
